Organism: Homo sapiens
Source: ChEA3 tissue library, ovary
Content: genes co-expressed with the factor in samples of this tissue

Co-expressed genes (300):
BNIP3P11, AC068134.10, PCBP1, LARP1, SLC7A1, HNRNPUL1, PATL1, PSAT1, GTF2IP23, ASNS, HNRNPH3, RP11-15K19.2, ISCA1P4, PCBP2, TRIB3, HNRNPA3, AC006449.1, AC006449.2, MT-CYB, UBE2Q1, MT-ND4, RP11-51F16.9, RP11-369J21.13, RP11-863K10.4, WASF1,
GARS1, HSPA9, CTD-2313N18.7, SLC25A23, HDGF, CCNK, H1-0, ZFAND3, AL109927.1, RP11-168J18.6, HNRNPA1, RSL24D1P6, VN1R42P, XPOT, GSK3A, DVL3, ATP6V1G1P7, MTA1, RPL23P2, MID1IP1, YARS1, TEX261, FAM168B, PAK2, PLAGL2,
RP11-420C9.1, RP11-114F3.5, HMGA1P8, ATF7, MT-CO1, SESN2, RP11-495P10.9, ARL9, SRP68, RP11-214K3.25, RP11-730A19.9, RAVER2, SYVN1, CEBPG, DPY19L2P5, LRRC8D, FCF1P2, RP11-163O19.8, SH3BP4, GNAS, STAU1, KHDRBS1, MT-ATP6, AJUBA, ATP2A2,
RNF10, RP11-390G14.1, YY2, MRFAP1, DUX4L37, KIRREL1, STC2, RP11-677M14.5, GSPT2, RP11-562I5.2, ABCC1, PIP5K1A, PRR14, SLC29A2, ARL2BP, PCGF2, PHGDH, FAM3C2P, AC144568.4, RP11-379K17.5, TAF4, RP11-420K14.3, BAG6, EIF2AK1, SCAF4,
CHERP, UBQLN4, ZNF853, COX6CP13, RPL23AP47, PABPC1, HNRNPA2B1, TM9SF4, PIERCE2, FOXM1, ARF3, RP11-777F6.3, RIMOC1, SRF, CTD-2369P2.12, CTD-2010I16.1, ILF3, INHBE, CTD-3199J23.6, SHMT2, YTHDF1, RP11-521C10.1, TSLIG3B, MT1XP1, ZNF768,
SNRNP200, MAP1LC3B, RPL9P29, RP11-141C7.5, NOLC1, PREP, CTA-253N17.1, TMEM268, RP4-713B5.2, SMARCA5, ATF4, PRAF2, CSNK1D, LL0XNC01-240C2.1, TAF9P3, HNRNPLP2, CHAMP1, YWHAG, CIZ1, SF3B4, MTX3, HNRNPR, RP11-23J9.6, KCNE2, SSBP3,
CS, EEF1E1P1, AL022345.7, SMARCD1, MAT2A, RP11-258C19.4, SEC63, AP003419.11, INPPL1, FGF18, ZNF358, RPS6KA3, SLC38A1, UBE2R2, AMMECR1L, FUS, RP11-895M11.2, PTP4A1, PPP3R1, CYP2F2P, TRIM25, MT-ND5, GANAB, GNL3LP1, TSPYL4,
RPL39P36, GGTA2P, MT-ND4L, TFG, RP11-80I15.1, GRPEL2, WDR82, HNRNPA0, PRRC2A, DDX42, MCTS2, TAB2, MTND4P9, YY1AP1, HES1, RP13-685P2.7, AC108463.2, AC105402.3, WBP11, EIF3J, FGD1, RP11-529F4.1, SRRM2, COLGALT2, AC004383.3,
MT-CO2, DUTP6, RP11-420K14.2, FUBP3, PPRC1, RP11-674E16.1, LMNB1, FAM222B, EIF3C, C21orf140, AC018892.3, EIF4HP1, DUXAP8, PRPS1P2, ISY1-RAB43, RP1-97D16.1, RP11-187C18.3, LIAT1, RP11-26J3.4, SIMC1, RP11-12D24.6, RHEBP2, HNRNPD, RP11-242D8.2, DCAF7,
SERTAD2, MAML1, HNRNPAB, CTA-246H3.11, CADM4, UBAP1, AP000322.53, CH507-396I9.3, MT-ND3, TFE3, BOD1, COMMD3-BMI1, QRICH1, ZCCHC3, GORASP2, ZBTB5, RAB6A, HYOU1, FAM107B, AC073415.2, PTPN9, PBX2, MT-CO3, RCN1, KLF5,
DSCC1, RCC2, RP4-657E11.10, DHX33, NFE2L1, COX4I1P2, RNF44, PFN4, ASXL1, RP11-494O16.3, MTMR10, GLYR1, KMT5B, RNF187, KCTD15, SNRPCP3, GSK3B, ZNF664, TSEN15, AC024937.6, FGF21, NOAZFP, CTD-2124B8.2, CTBP2P6, RAB7A,
XPO5, CNOT6, TWNK, GAR1, CTD-2161E19.1, RP11-723O4.3, RP11-475I24.1, RPL28, GOT1, AARS1, BCL9, NUCLEOLIN, INTS14, UBA52P6, ENAH, SEPHS2, MEN1, AKT1S1, MBD6, TCF7L2, CTC-436P18.5, PRCC, AC004057.1, PSMC1P5, RP1-290F12.3

Transcription factor: ZBED3 (zinc finger BED-type containing 3)
